Organism: Homo sapiens
Source: Enrichr library CellMarker Augmented 2021
Set type: marker genes of a cell type
Resource: http://biocc.hrbmu.edu.cn/CellMarker/

Genes (100):
- A2M (alpha-2-macroglobulin)
- ABCA1 (ATP binding cassette subfamily A member 1)
- ACE2 (angiotensin converting enzyme 2)
- ADH1C (alcohol dehydrogenase 1C (class I), gamma polypeptide)
- ADH6 (alcohol dehydrogenase 6 (class V))
- ALDH1A1 (aldehyde dehydrogenase 1 family member A1)
- ALDH2 (aldehyde dehydrogenase 2 family member)
- ALDOB (aldolase, fructose-bisphosphate B)
- ALPL (alkaline phosphatase, biomineralization associated)
- ANPEP (alanyl aminopeptidase, membrane)
- APOB (apolipoprotein B)
- ARSD (arylsulfatase D)
- C1QA (complement C1q A chain)
- C1RL (complement C1r subcomponent like)
- C3 (complement C3)
- CCL15 (C-C motif chemokine ligand 15)
- CCL15-CCL14 (CCL15-CCL14 readthrough (NMD candidate))
- CD14 (CD14 molecule)
- CEACAM6 (CEA cell adhesion molecule 6)
- CES1 (carboxylesterase 1)
- CFB (complement factor B)
- CFTR (CF transmembrane conductance regulator)
- CLEC10A (C-type lectin domain containing 10A)
- CP (ceruloplasmin)
- CPA3 (carboxypeptidase A3)
- CTSB (cathepsin B)
- CXCL1 (C-X-C motif chemokine ligand 1)
- CXCL6 (C-X-C motif chemokine ligand 6)
- CYP27A1 (cytochrome P450 family 27 subfamily A member 1)
- CYYR1 (cysteine and tyrosine rich 1)
- DAB2 (DAB adaptor protein 2)
- DAPK1 (death associated protein kinase 1)
- DEFB1 (defensin beta 1)
- DUSP6 (dual specificity phosphatase 6)
- EPS8L3 (EPS8 signaling adaptor L3)
- ETS2 (ETS proto-oncogene 2, transcription factor)
- FABP1 (fatty acid binding protein 1)
- FAM3D (FAM3 metabolism regulating signaling molecule D)
- FCGRT (Fc gamma receptor and transporter)
- FUT6 (fucosyltransferase 6)
- GIPC2 (GIPC PDZ domain containing family member 2)
- GSN (gelsolin)
- GSTA1 (glutathione S-transferase alpha 1)
- GSTA2 (glutathione S-transferase alpha 2)
- GUCY2C (guanylate cyclase 2C)
- HNMT (histamine N-methyltransferase)
- IDO1 (indoleamine 2,3-dioxygenase 1)
- ITGA9 (integrin subunit alpha 9)
- ITLN1 (intelectin 1)
- KCNE3 (potassium voltage-gated channel subfamily E regulatory subunit 3)
- LCN2 (lipocalin 2)
- LGALS2 (galectin 2)
- LTF (lactotransferrin)
- LYZ (lysozyme)
- MEP1A (meprin A subunit alpha)
- MFSD6L (major facilitator superfamily domain containing 6 like)
- MGAM (maltase-glucoamylase)
- MGAM2 (maltase-glucoamylase 2 (putative))
- MMP14 (matrix metallopeptidase 14)
- MOGAT2 (monoacylglycerol O-acyltransferase 2)
- MS4A8 (membrane spanning 4-domains A8)
- MXRA5 (matrix remodeling associated 5)
- NHERF4 (NHERF family PDZ scaffold protein 4)
- NID1 (nidogen 1)
- NR1I2 (nuclear receptor subfamily 1 group I member 2)
- NSUN7 (NOP2/Sun RNA methyltransferase family member 7)
- NYNRIN (NYN domain and retroviral integrase containing)
- OLFM4 (olfactomedin 4)
- OXER1 (oxoeicosanoid receptor 1)
- PIGR (polymeric immunoglobulin receptor)
- PLA2G12B (phospholipase A2 group XIIB)
- PLBD1 (phospholipase B domain containing 1)
- PLVAP (plasmalemma vesicle associated protein)
- PROM1 (prominin 1)
- RARRES1 (retinoic acid receptor responder 1)
- RNASE1 (ribonuclease A family member 1, pancreatic)
- SEC16B (SEC16 homolog B, endoplasmic reticulum export factor)
- SERPINA1 (serpin family A member 1)
- SERPING1 (serpin family G member 1)
- SLC13A2 (solute carrier family 13 member 2)
- SLC16A5 (solute carrier family 16 member 5)
- SLC40A1 (solute carrier family 40 member 1)
- SLC5A9 (solute carrier family 5 member 9)
- STAB1 (stabilin 1)
- TCN2 (transcobalamin 2)
- TFF3 (trefoil factor 3)
- TGFBI (transforming growth factor beta induced)
- TM4SF5 (transmembrane 4 L six family member 5)
- TM6SF2 (transmembrane 6 superfamily member 2)
- TMEM176A (transmembrane protein 176A)
- TMEM176B (transmembrane protein 176B)
- TMEM82 (transmembrane protein 82)
- TNS1 (tensin 1)
- TPSAB1 (tryptase alpha/beta 1)
- TRPV4 (transient receptor potential cation channel subfamily V member 4)
- UGT2A3 (UDP glucuronosyltransferase family 2 member A3)
- VCAN (versican)
- VNN1 (vanin 1)
- VWA5A (von Willebrand factor A domain containing 5A)
- XPNPEP2 (X-prolyl aminopeptidase 2)

Set: Hepatic Progenitor-Like cell:Pluripotent Stem Cell
